Organism: Homo sapiens
Source: Orphanet rare diseases and associated genes

Associated genes (1):
- GPSM2 (G protein signaling modulator 2): disease-causing germline mutation(s), PMID:22578326

Disease: Chudley-McCullough syndrome
Chudley-McCullough syndrome is a rare, genetic, syndromic deafness characterized by severe to profound, bilateral, sensorineural hearing loss (congenital or rapidly progressive in infancy) associated with a complex brain malformation including hydrocephalus, varying degrees of partial corpus callosum agenesis, colpocephaly, cerebral and cerebellar cortical dysplasia (bilateral medial frontal polymicrogyria, bilateral frontal subcortical heteropia) and, in some, arachnoid cysts. Major physical abnormalities or psychomotor delay are usually not associated.
Identifier: ORPHA:314597
Parent terms: is a Syndrome with a cerebellar malformation as a major feature; is a Other syndrome with a central nervous system malformation as a major feature; is a Rare syndromic genetic deafness; is a Genetic syndrome with a cerebellar malformation as a major feature
